Gene set: establishment of protein localization to vacuole
Species: Homo sapiens
Database: Harmonizome dataset GO Biological Process Annotations 2025
Description: The directed movement of a protein to a specific location in a vacuole. (Gene Ontology, GO_0072666)
Link: http://amigo.geneontology.org/amigo/term/GO:0072666
Set type: biological process
Association: gene-biological process associations from curated gene annotations
Measurement: association by literature curation

Genes (23):
- AP3D1 (adaptor related protein complex 3 subunit delta 1)
- HGS (hepatocyte growth factor-regulated tyrosine kinase substrate)
- MVB12A (multivesicular body subunit 12A)
- MVB12B (multivesicular body subunit 12B)
- PIK3R4 (phosphoinositide-3-kinase regulatory subunit 4)
- PTPN23 (protein tyrosine phosphatase non-receptor type 23)
- SNF8 (SNF8 subunit of ESCRT-II)
- STAM (signal transducing adaptor molecule)
- STAM2 (signal transducing adaptor molecule 2)
- TSG101 (tumor susceptibility 101)
- UBAP1 (ubiquitin associated protein 1)
- VPS13A (vacuolar protein sorting 13 homolog A)
- VPS13C (vacuolar protein sorting 13 homolog C)
- VPS13D (vacuolar protein sorting 13 homolog D)
- VPS25 (vacuolar protein sorting 25 homolog)
- VPS28 (VPS28 subunit of ESCRT-I)
- VPS36 (vacuolar protein sorting 36 homolog)
- VPS37A (VPS37A subunit of ESCRT-I)
- VPS37B (VPS37B subunit of ESCRT-I)
- VPS37C (VPS37C subunit of ESCRT-I)
- VPS37D (VPS37D subunit of ESCRT-I)
- VPS41 (VPS41 subunit of HOPS complex)
- VPS8 (VPS8 subunit of CORVET complex)
